Theca interna cell, Ovarian follicle
Homo sapiens, CellMarker 2.0

Papers: Transcriptome comparisons identify new cell markers for theca interna and granulosa cells from small and large antral ovarian follicles. PloS one 2015 (PMID 25775029)
Tissue: Ovarian follicle
Condition: normal

Marker genes (4):
- CYP17A1 (cytochrome P450 family 17 subfamily A member 1): reported as CYP17; experiment (PMID 25775029)
- OGN (osteoglycin): experiment (PMID 25775029)
- RAMP2 (receptor activity modifying protein 2): experiment (PMID 25775029)
- FBLN5 (fibulin 5): experiment (PMID 25775029)
